Six4
Mus musculus, miEAA, miRTarBase mature

microRNAs (29):
- mmu-miR-466i-3p
- mmu-miR-466a-5p
- mmu-miR-694
- mmu-miR-466p-5p
- mmu-miR-665-3p
- mmu-miR-30a-5p
- mmu-miR-466e-5p
- mmu-miR-222-3p
- mmu-miR-466l-5p
- mmu-miR-30e-5p
- mmu-miR-297c-5p
- mmu-miR-543-3p
- mmu-miR-466k
- mmu-miR-759
- mmu-miR-30d-5p
- mmu-miR-466d-5p
- mmu-miR-466i-5p
- mmu-miR-329-3p
- mmu-miR-30b-5p
- mmu-miR-221-3p
- mmu-miR-1928
- mmu-miR-297a-5p
- mmu-miR-30c-5p
- mmu-miR-540-3p
- mmu-miR-297b-5p
- mmu-miR-3082-5p
- mmu-miR-362-3p
- mmu-miR-384-5p
- mmu-miR-1187
